# G78790NZ

Organism: Homo sapiens
Source: Enrichr library GlyGen Glycosylated Proteins 2022
Set type: proteins carrying a glycan
Resource: https://www.glygen.org/

Genes (68):
- TM9SF3 (transmembrane 9 superfamily member 3)
- GNS (glucosamine (N-acetyl)-6-sulfatase)
- EFNA3 (ephrin A3)
- LMBRD1 (LMBR1 domain containing 1)
- KLKB1 (kallikrein B1)
- ADGRE5 (adhesion G protein-coupled receptor E5)
- KCNMA1 (potassium calcium-activated channel subfamily M alpha 1)
- NPTN (neuroplastin)
- TMED7 (transmembrane p24 trafficking protein 7)
- GPLD1 (glycosylphosphatidylinositol specific phospholipase D1)
- VTN (vitronectin)
- SERPINA1 (serpin family A member 1)
- C3 (complement C3)
- HSPG2 (heparan sulfate proteoglycan 2)
- PIP (prolactin induced protein)
- ENTPD2 (ectonucleoside triphosphate diphosphohydrolase 2)
- LAMP1 (lysosome associated membrane protein 1)
- ITIH4 (inter-alpha-trypsin inhibitor heavy chain 4)
- ANO6 (anoctamin 6)
- FN1 (fibronectin 1)
- IGSF5 (immunoglobulin superfamily member 5)
- TF (transferrin)
- AZGP1 (alpha-2-glycoprotein 1, zinc-binding)
- L1CAM (L1 cell adhesion molecule)
- LRRC4 (leucine rich repeat containing 4)
- FUCA1 (alpha-L-fucosidase 1)
- PTPRC (protein tyrosine phosphatase receptor type C)
- NAGA (alpha-N-acetylgalactosaminidase)
- ITIH5 (inter-alpha-trypsin inhibitor heavy chain 5)
- F2 (coagulation factor II, thrombin)
- THBS1 (thrombospondin 1)
- CRAT (carnitine O-acetyltransferase)
- CACHD1 (cache domain containing 1)
- F13B (coagulation factor XIII B chain)
- PON2 (paraoxonase 2)
- EPHB3 (EPH receptor B3)
- SERPIND1 (serpin family D member 1)
- CNTN4 (contactin 4)
- CGA (glycoprotein hormones, alpha polypeptide)
- EGFR (epidermal growth factor receptor)
- APOB (apolipoprotein B)
- SCG3 (secretogranin III)
- VIL1 (villin 1)
- BGN (biglycan)
- HPX (hemopexin)
- LAMA5 (laminin subunit alpha 5)
- GLG1 (golgi glycoprotein 1)
- MPZL1 (myelin protein zero like 1)
- RPN2 (ribophorin II)
- CGB3 (chorionic gonadotropin subunit beta 3)
- PIGR (polymeric immunoglobulin receptor)
- APOH (apolipoprotein H)
- PON1 (paraoxonase 1)
- CX3CL1 (C-X3-C motif chemokine ligand 1)
- CLU (clusterin)
- ITIH3 (inter-alpha-trypsin inhibitor heavy chain 3)
- LRG1 (leucine rich alpha-2-glycoprotein 1)
- AGRN (agrin)
- APOD (apolipoprotein D)
- CSN1S1 (casein alpha s1)
- IL1RAP (interleukin 1 receptor accessory protein)
- MFSD6 (major facilitator superfamily domain containing 6)
- F5 (coagulation factor V)
- FGA (fibrinogen alpha chain)
- PTPRK (protein tyrosine phosphatase receptor type K)
- FSTL1 (follistatin like 1)
- SERPINA3 (serpin family A member 3)
- C1R (complement C1r)
